# PAPOLG

Organism: Homo sapiens
Source: miEAA, NPInter mature

microRNAs (51):
hsa-miR-101-3p, hsa-miR-126-3p, hsa-miR-1266-5p, hsa-miR-130a-3p, hsa-miR-1324, hsa-miR-136-3p, hsa-miR-181a-3p, hsa-miR-181b-5p, hsa-miR-181c-3p, hsa-miR-181d-5p, hsa-miR-23a-3p, hsa-miR-23b-3p, hsa-miR-23c, hsa-miR-300, hsa-miR-302a-3p, hsa-miR-302b-3p, hsa-miR-302c-3p, hsa-miR-302d-3p, hsa-miR-302e, hsa-miR-3143, hsa-miR-3148, hsa-miR-323a-3p, hsa-miR-372-3p, hsa-miR-373-3p, hsa-miR-381-3p,
hsa-miR-421, hsa-miR-4262, hsa-miR-499a-3p, hsa-miR-520b-3p, hsa-miR-520c-3p, hsa-miR-520e-3p, hsa-miR-520f-3p, hsa-miR-520g-3p, hsa-miR-520h, hsa-miR-526b-3p, hsa-miR-543, hsa-miR-548a-5p, hsa-miR-548b-3p, hsa-miR-548c-3p, hsa-miR-548d-3p, hsa-miR-548h-5p, hsa-miR-548i, hsa-miR-548j-5p, hsa-miR-548k, hsa-miR-548w, hsa-miR-551b-3p, hsa-miR-559, hsa-miR-589-3p, hsa-miR-641, hsa-miR-664a-3p,
hsa-miR-875-3p
